Organism: Homo sapiens
Source: Harmonizome dataset GO Biological Process Annotations
Set type: biological process
Association: gene-biological process associations from curated gene annotations
Measurement: association by literature curation

Genes (23):
ACTR3, AQP1, ARPC2, BIN3, BRK1, CAPZB, CLRN1, DMTN, EPHA2, FER, HRG, MTOR, NCKAP1, PLXNB3, RAC1, RAC2, SLIT2, SSH1, SSH2, SSH3, TWF2, WASF2, WNT1

Gene list: regulation of lamellipodium assembly
Any process that modulates the rate, frequency or extent of the formation of a lamellipodium, a thin sheetlike extension of the surface of a migrating cell. (Gene Ontology, GO_0010591)
Link: http://amigo.geneontology.org/amigo/term/GO:0010591
